Staphylococcus pseudintermedius: curated Gene Ontology annotations
Source: UniProt-GOA
Evidence codes: EXP inferred from experiment

extracellular region (cellular component, GO:0005576)
- A0A0P0C3P7 (Bacteriocin BacSp222): located in, EXP PMID:26411997
